Organism: Xenopus laevis
Source: Gene Ontology annotations
Aspect: molecular function
Evidence codes: IEA electronic annotation

Genes annotated directly: enables, IEA (4):
unc5c.L, unc5b.S, unc5c.S, unc5b.L

GO term: netrin receptor activity
Combining with a netrin signal and transmitting the signal from one side of the membrane to the other to initiate a change in cell activity.
Identifier: GO:0005042
Parent terms: is a transmembrane signaling receptor activity
